Disease: acromelic dysplasia
Species: Homo sapiens
Database: GenCC gene-disease validity submissions
Identifier: MONDO:0019695

Genes (1):
- GDF5 (growth differentiation factor 5): strong (autosomal recessive, PanelApp Australia) PMID:33333243
